Relations of Homo sapiens USE1 in MSigDB transcription factor motif sets, through Pathway Commons

USE1 has its expression controlled by ELK1; GABPA; GABPB2; SP1.